hsa-miR-134
Homo sapiens, Harmonizome dataset TargetScan Predicted Nonconserved microRNA Targets

Link: http://www.targetscan.org/cgi-bin/targetscan/vert_70/targetscan.cgi?mirg=hsa-miR-134
Set type: microRNA
Association: target gene-microRNA associations predicted using nonconserved miRNA seed sequences
Measurement: association by computational motif search

Genes (402):
MMP24 ZNF415 ZNF124 PCDH11X C2CD4A CRY1 PIK3C2A CLEC1A KRT12 CCDC77 TSC22D2 CCNP PTPN2 GNE KPNA5 CLN6 LVRN AKR1D1 FSTL5 SPATA31C2 CDNF SPATA31C1 WLS FCRL5 CCDC30
WFDC8 BLZF1 PCMTD2 ZNF578 ITSN1 EGFR LCMT2 CXCR2 NUP98 SLC15A4 CLCC1 TCHP SLC14A1 ZNF813 SEC14L3 DCAF12L1 SCN5A ARV1 ACBD4 PHLPP2 PISD CACHD1 NKD1 KCNK15 MMRN1
SGMS1 GLDN RBP1 NPEPL1 CEP128 TMEM200B ENDOD1 EXOC4 EPOR ASMTL PKD2 KIAA0408 HAS2 XCL1 MYO5C REPS1 MYBPC3 GYPE MRPL57 CFAP157 TESMIN KIAA1549L GPX5 KRABD2 NCAPG
CCDC88A SYT14 ACSBG1 ZNF20 MTCL3 SEC11A AEBP1 MTMR10 CCL16 GPR45 CLEC4D ZCCHC4 ANKRD50 ZNF18 USP9Y TMPRSS11A DBNDD1 RAB2B BACH1 KANK1 PPP1R3F ZNF169 PLD1 SLC5A1 MGLL
SAMD12 KIAA0040 IRF1 ITGA10 PLCH1 PAM COPS6 SLAMF1 HSP90AA1 ZNF561 SPTAN1 EXTL2 ATPAF1 TEDDM1 PKP3 DOCK5 RIMS2 RELT EDN1 CYP2B6 WDFY1 RAB27A MAGEA8 PLB1 CEP41
GPSM1 TEX46 FOXN2 PTPN7 GLRA3 EOLA1 CISD2 IGSF3 CAPNS1 SLC16A4 CCN4 USP44 YWHAZ MAGEA1 C1orf115 PSEN2 C11orf58 CLDN16 RNF157 ALDH1A1 BEST1 ZNF28 CCDC92 TUT7 KRT75
EGF LTBP2 SLC22A10 CRIM1 UNC45A ZNF483 SEMA5A CFAP90 IER3IP1 MKNK1 MS4A2 ERCC6 CIB2 ABT1 COL18A1 ZNF697 REXO4 MTMR2 RPL15 NRCAM UBA6 CABP5 IQSEC1 SERPINE1 SUN1
FOXM1 PHKB SLC12A4 CHRNG COLEC10 DIPK2A CRYGS TRIM27 ZMYND8 FAM171B ALOX5 FBXO17 DLST VGLL4 CAVIN4 JADE2 DRD5 TPM3 WNT1 CDH9 WDR77 ZNF354C RANBP3 SACK1F RPGR
TIA1 TTC38 GNAL ZBED4 DYRK1A SUMO3 KANSL2 NDUFB4 NHLRC3 RRAS2 ALG6 CHEK2 ORAI3 ALDH1B1 BCAS3 MYLK4 SPATA18 KLHDC1 RAD18 PUSL1 TBC1D26 ACACA ITK ZNF711 CST4
SFXN1 ENTPD6 RBM41 RNF168 PDCD6IP NIPA1 LCA5 ABI3 FADD SERPINA9 FIBIN YOD1 CEACAM5 ZNF664 WIPF1 CMPK1 ZNF473 LIMK2 DHRSX PGM3 CYP26A1 MSTN BANF1 DDX52 PXDN
RGPD1 BORCS8 GABBR1 TRPM3 SSX4B TLCD3A ANKRD65 ZNF324 SSX4 CREG2 SLC35G3 SMU1 RFK TXNDC17 ZBTB1 CTNNA1 LPCAT1 PROP1 BRD3 GAB2 ZCRB1 ZNF112 NCBP2 DCTN5 SNRPN
ZNF572 PLEKHA8 CENPP DAB2 CATSPERT CD53 LINC01565 GOLGA6L9 SSH1 RRH TALDO1 ID2 ASAH1 PANX1 CLYBL AK5 TNFSF14 SSX1 SSX5 LRRC58 YIPF5 SNURF IKBKG TOMM7 SH3BP2
ITGBL1 DSG2 ZNF71 SLC25A34 MIEF1 PRF1 GYG1 MMP16 TBC1D1 GPAT3 VPS13D MXRA5 SLC30A9 UBR5 ZKSCAN5 NDUFAF6 FYTTD1 SLC25A21 FMO2 SSX7 MOSPD1 EIF3CL EIF3C SDC3 CMTM6
CCDC180 ATIC OSMR C19orf53 LAIR1 CHST4 SMARCE1 CUTC TMEM64 ZNF547 BOLA3 SCN3B NUFIP2 ZNF84 MRPS18B TRDN NOX1 ACSL1 MIOX BTNL3 KAT6B LAMC2 RPS6KL1 KCNC1 GIPC3
SLC39A3 GTSE1 F8A1 STBD1 NPY2R SYNM PADI1 MEIOC IL17RD ELP2 MYCN ABHD2 NRBF2 ARHGEF28 CPPED1 NUMB KDM5C IKZF4 RECQL5 FNIP1 N4BP2L2 DYNAP TMEM245 KRT74 RPL36A
TMEM169 NUCKS1 VSTM4 ABCD1 DOK7 ZBTB22 CARS1 LEMD3 KERA ZNF135 C12orf75 TOMM22 CT62 ARMCX2 PLXNC1 AMPD2 IQCJ PPP1R12B PCSK6 ATCAY CHDH OSBPL5 PARP9 ALDH3B2 ANKH
HRH4 PPP1R8
